Organism: Homo sapiens
Source: ChEA3 tissue library, lymphatic
Content: genes co-expressed with the factor in samples of this tissue

Co-expressed genes (300):
NADK, ACP5, HCK, SLC15A3, SEPTIN4, RNF135, TFEB, PPP6R1, NCF1, NPL, DAZAP1, SLC7A7, PRKCD, CLASRP, RENBP, MAN2B1, RP11-494O16.3, NKD2, ARAP1, EMID1, IL34, C1QA, GRB2, VASP, NFKBIE,
EHBP1L1, TNFSF13, DNAJC4, PPAN, CPSF4, ABI3, DERL3, NR1H3, PABPN1, TLE5, STX4, FKBP8, VAV1, EPN1, SIPA1, SNX8, TMEM150B, ARHGEF2, CD19, MTMR14, GNB2, LILRB1, ANXA11, NCF1C, COTL1,
PTOV1, IRF3, AIF1, UNC93B1, FHOD1, TRMT1, DNASE1L3, CDK2AP2P3, CCDC69, WAS, SCT, NCF2, INPPL1, MBD2, RASSF4, UBE2J2, RASGRP2, RP11-321E2.5, RNF220, PPP1R12C, RABEP2, TCF3, CCDC88B, UBTF, RNPEPL1,
CCDC61, PYCR2, EFHD2, SGSM3, IFFO1, HK3, CSK, PRCC, RNASET2, ATG16L2, SECTM1, PLEK, CCDC106, DOK3, TRPC2, XAB2, PDLIM2, NR5A1, USF2, STAT6, TOR3A, LGALS2, OSCAR, HEXD, AC079325.6,
RP11-807H22.6, GHDC, LRCH4, LILRB2, ILKAP, PDE9A, ZCWPW1, RAB20, S100A9, CTBP1, IGLV3-24, IFNGR2, ALDH16A1, TMIGD3, LY86, IGSF6, CCDC154, NCF1B, NELFB, GSDMD, LOC102724594, IFI30, USF1, P2RX5, PRKD2,
KAT8, C1QC, RPL28, SOWAHD, ITPK1, EIF2D, GRK2, CEBPE, FCN1, FCN3, NPM2, CD68, CAPZB, HLA-DOB, SUGP1, SYMPK, ULK3, AUP1, GDPD5, CD1D, LYN, UBXN6, DCAF15, PELP1, HDDC2,
SF3B2, LAMC3, GDPD2, KDM4B, CD79B, ZBTB17, MILR1, AP2A2, PTPN18, RNF31, ARHGAP4, GFRA2, ST3GAL4, PLEKHM2, AIF1L, PRDX5, BEGAIN, PPP1R35, CIRBP, PGLS, HLA-DMA, JDP2, FAM30B, SYK, SNAPC4,
BTK, GRK6, DTX1, OGFR, E2F5, ASB9, FGD2, CARMIL3, RAB3IL1, RNPEP, TNNI2, SMARCD2, BATF2, ATP13A1, PRMT1, ZNF692, PSAP, RP13-52K8.1, TRBJ2-4, DDX54, POLM, ATOX1, CTSZ, PPP6R2, EXOC3L4,
LEMD2, TRAPPC1, TSPAN33, CNOT3, MAP4K1, CDC16, CD40, RP11-321E2.6, CD79A, LRWD1, SNRNP70, SEMA7A, AMHR2, CCM2L, PARP6, DENND6B, SAFB, FAM30C, CD22, INO80B, AC008984.7, IGLV8-61, GPX4, LIMD2, EML3,
RNF130, HLA-DPB1, XXBAC-BPG170G13.31, DENND1A, UBE2M, CD81, SPAG7, FDXR, AC011515.2, LRRC25, INO80E, LL22NC03-88E1.18, LLNLF-191E4.2, MAP1LC3C, MYO9B, RP11-889L3.1, FCER2, MIOS, TAFAZZIN, HLA-DMB, BASP1, FERMT3, CYTH4, NAGK, IL18,
GRIPAP1, SNRPD2, IGHD3-9, BLVRB, RARRES2, DDX41, CLK2, NRIP2, TBC1D10B, CYB561A3, CR2, CCDC124, MYBPC2, STMN2, TSC22D4, IGKV1-37, AC012314.1, AC012314.2, AC012314.3, AC012314.4, AC012314.5, AC012314.6, KB-1125A3.10, FMNL1, CXCR2P1,
PMVK, PITPNM1, DNM2, RPS16, MYF6, ZC2HC1B, LILRB3, OR6K4P, NOX5, ABLIM2, MIER2, CCL24, FOLR2, SMYD5, ANKRD13A, ZNF589, SHARPIN, FCRLA, CEP131, TMEM255A, MLLT10P2, MCOLN1, RECQL5, ADAMDEC1, ZNF707

Transcription factor: SPI1 (Spi-1 proto-oncogene)
